Organism: Mus musculus
Source: Alliance of Genome Resources curated wild-type expression
Aspect: anatomical structure

Genes expressed here (15):
- Bmp2 (bone morphogenetic protein 2): (TS20, RNA in situ) PMID:7577436; (TS20, RNA in situ) PMID:10704389
- Bmp4 (bone morphogenetic protein 4): (TS20, RNA in situ) PMID:7577436
- Cyp26a1 (cytochrome P450, family 26, subfamily a, polypeptide 1): (TS20, RNA in situ) PMID:10354487
- Dkk1 (dickkopf WNT signaling pathway inhibitor 1): (TS20, RNA in situ) PMID:15759274
- Dkk3 (dickkopf WNT signaling pathway inhibitor 3): (TS20, RNA in situ) PMID:15759274
- Erbb4 (erb-b2 receptor tyrosine kinase 4): (TS20, immunohistochemistry) PMID:9563567
- Itgb5 (integrin beta 5): (TS20, RNA in situ) PMID:7848840
- Mir24-1 (microRNA 24-1): (TS20, RNA in situ) PMID:27471470
- Msx2 (msh homeobox 2): (TS20, RNA in situ) PMID:8101167; (TS20, RNA in situ) PMID:1358591
- Shh (sonic hedgehog signaling molecule): (TS20, RNA in situ) PMID:10704389; (TS20, RNA in situ) PMID:19608221
- Shox2 (SHOX homeobox 2): (TS20, RNA in situ) PMID:9466998
- Smo (smoothened, frizzled class receptor): (TS20, RNA in situ) PMID:21859383; (TS20, immunohistochemistry) PMID:21859383
- Smoc2 (SPARC related modular calcium binding 2): (TS20, RNA in situ) PMID:22152679
- Spry2 (sprouty RTK signaling antagonist 2): (TS20, RNA in situ) PMID:17693063
- Tnfrsf19 (tumor necrosis factor receptor superfamily, member 19): (TS20, RNA in situ) PMID:14699584

Structure: maxillary process epithelium
Identifier: EMAPA:17637
Parent terms: is a oral region epithelium; part of maxillary process
